Organism: Caenorhabditis elegans
Source: Gene Ontology annotations
Aspect: biological process
Evidence codes: IGI genetic interaction; IMP mutant phenotype

Genes annotated directly (3):
- egl-10 (Regulator of G-protein signaling egl-10): involved in, IMP PMID:8548815
- itr-1 (Inositol 1,4,5-trisphosphate receptor itr-1): involved in, IMP PMID:10499793
- shn-1 (Protein shank): involved in, IGI with itr-1 PMID:15013747

Further genes annotated to more specific terms (3):
- pdf-2 (Pigment dispersing factor homolog pdf-2)
- pdf-1 (Pigment dispersing factor homolog pdf-1)
- hpo-9 (BTB/POZ domain-containing protein 9)

GO term: rhythmic behavior
The specific behavior of an organism that recur with measured regularity.
Identifier: GO:0007622
Synonyms: rhythmic behavioral response to stimulus; rhythmic behaviour; rhythmic behavioural response to stimulus
Parent terms: is a behavior
Child terms with annotated genes: circadian behavior (3)
